# reactive oxygen species metabolic process

Organism: Sus scrofa
Source: Gene Ontology annotations
Aspect: biological process
Evidence codes: IEA electronic annotation; ISS sequence or structural similarity

The chemical reactions and pathways involving a reactive oxygen species, any molecules or ions formed by the incomplete one-electron reduction of oxygen. They contribute to the microbicidal activity of phagocytes, regulation of signal transduction and gene expression, and the oxidative damage to biopolymers.

Genes annotated directly (2):
- UCP2 (uncoupling protein 2): involved in, IEA; ISS
- SOD1 (superoxide dismutase 1): involved in, IEA; ISS

Genes annotated directly: involved in, IEA (15):
PDGFB, PREX1, NDUFS3, BNIP3, SOD2, IFI6, PLA2R1, NOX4, SH3PXD2A, SESN2, NNT, NDUFS4, SESN1, DRD5, NCF1

Further genes annotated to more specific terms (35):
NRROS, EPX, SLC1A1, PXDN, TAFA4, PRDX4, MT3, DUOX2, PRDX5, GPX1, MB, TP53I3, CAT, NCF2, CYBB, DUOX1, NOXO1, INAVA, ACOX1, NOX3, DUOXA1, CCS, LPO, CYBA, GPX3,
MPO, CYGB, CYB5R4, APOA4, NOX5, SOD3, NOX1, NOXA1, PRDX2, DUOXA2

Identifier: GO:0072593
Synonyms: reactive oxygen species metabolism; ROS metabolic process
Parent terms: is a metabolic process
Child terms with annotated genes: superoxide metabolic process (26); hydrogen peroxide metabolic process (17); reactive oxygen species biosynthetic process (7)
